Relations of Homo sapiens NKX2-8 in MSigDB transcription factor motif sets, through Pathway Commons

NKX2-8 has its expression controlled by ATP12A; ETS2; GFI1; LEF1; MAX; MYB; MYC; NR3C1; PAX2; PAX8; SP1; STAT1; TCF4; ZBTB14; ZEB1; ZIC1; ZIC2; ZIC3.